Compound: theophylline
Species: Homo sapiens
Database: DSigDB
Evidence: approved drug, PubChem bioassay activity

Targets (12):
- ESR1 (estrogen receptor 1): Potency 18.8336 uM
- ADORA3 (adenosine A3 receptor): Ki 0.014 uM; Ki 22.3 uM; Ki 29.4 uM
- PDE4A (phosphodiesterase 4A)
- PDE3A (phosphodiesterase 3A)
- ADORA2A (adenosine A2a receptor): Ki 0.0006 uM; Ki 1.7 uM; Ki 2.03 uM; Ki 4.2 uM
- ADORA1 (adenosine A1 receptor): Ki 0.0006 uM; Ki 6.2 uM; Ki 6.77 uM; Ki 6.92 uM
- PDE4C (phosphodiesterase 4C)
- ADORA2B (adenosine A2b receptor): Ki 2.7 uM; Ki 7.059 uM; Ki 7.85 uM; Ki 9.07 uM
- PDE4B (phosphodiesterase 4B)
- PDE4D (phosphodiesterase 4D)
- PDE3B (phosphodiesterase 3B)
- ADCY1 (adenylate cyclase 1)
